Organism: Arabidopsis thaliana
Source: Gene Ontology annotations
Aspect: biological process
Evidence codes: IBA biological aspect of ancestor; IDA direct assay; IEA electronic annotation; IMP mutant phenotype; NAS non-traceable author statement; TAS traceable author statement

Genes annotated directly (19):
- CIP7 (COP1-interacting protein 7): acts upstream of or within, IDA PMID:9668129 | involved in, IMP PMID:9668129
- BHLH32 (basic helix-loop-helix 32): acts upstream of or within, IMP PMID:17376028
- DFR (dihydroflavonol 4-reductase): acts upstream of or within, TAS PMID:12297632; IMP PMID:1354004 | involved in, IBA; IEA
- PAP1: acts upstream of or within, IMP PMID:16299184
- MYC4 (Basic helix-loop-helix (bHLH) DNA-binding family protein): acts upstream of or within, IMP PMID:21321051
- AT3G28430 (CLEC16A-like protein): acts upstream of or within, IDA PMID:8528278
- AT5MAT (HXXXD-type acyl-transferase family protein): acts upstream of or within, IDA PMID:17292360
- NAC042 (NAC domain containing protein 42): acts upstream of or within, IMP PMID:22345491
- ATAN11 (Transducin/WD40 repeat-like superfamily protein): acts upstream of or within, NAS PMID:12369624
- AT3G58110 (uncharacterized protein): acts upstream of or within, IDA PMID:31706031
- MYBL2 (MYB-like 2): acts upstream of or within, IMP PMID:18532977
- LZF1 (light-regulated zinc finger protein 1): acts upstream of or within, IMP PMID:18182030
- AT4G14090 (UDP-Glycosyltransferase superfamily protein): involved in, IEA
- MYC3 (Basic helix-loop-helix (bHLH) DNA-binding family protein): acts upstream of or within, IMP PMID:21321051
- LDOX (leucoanthocyanidin dioxygenase): acts upstream of or within, TAS PMID:16702218 | involved in, IEA
- RNS1 (ribonuclease 1): acts upstream of or within, IMP PMID:9880376
- GLB1 (nitrogen regulatory P-II-like protein): acts upstream of or within, IMP PMID:9811909
- UGT84A2 (UDP-Glycosyltransferase superfamily protein): acts upstream of or within, IMP PMID:21899608
- UF3GT (UDP-glucose:flavonoid 3-o-glucosyltransferase): acts upstream of or within, IMP PMID:21899608

GO term: anthocyanin-containing compound biosynthetic process
The chemical reactions and pathways resulting in the formation of anthocyanins, any member of a group of intensely colored soluble glycosides of anthocyanidins.
Identifier: GO:0009718
Synonyms: anthocyanin anabolism; anthocyanin biosynthesis; anthocyanin biosynthetic process; anthocyanin formation; anthocyanin synthesis
Parent terms: is a flavonoid biosynthetic process; is a pigment biosynthetic process; is a anthocyanin-containing compound metabolic process
